# GO0048545 response to steroid hormone stimulus

Organism: Rattus norvegicus
Source: miEAA, miRWalk GO mature

microRNAs (8):
rno-miR-1-3p, rno-miR-322-5p, rno-miR-16-5p, rno-let-7d-5p, rno-miR-15a-5p, rno-miR-15b-5p, rno-miR-206-3p, rno-miR-320-3p
